# LHX1

Organism: Homo sapiens
Source: Harmonizome dataset Pathway Commons Protein-Protein Interactions
Set type: interacting protein
Association: protein-protein associations from low-throughput or high-throughput protein-protein interaction data
Measurement: association by data aggregation

LIM homeobox 1. This gene encodes a member of a large protein family which contains the LIM domain, a unique cysteine-rich zinc-binding domain. The encoded protein is a transcription factor important for the development of the renal and urogenital systems. This gene is a candidate for Mayer-Rokitansky-Kuster-Hauser syndrome, a disorder characterized by anomalies in the female genital tract. [provided by RefSeq, Dec 2010] (NCBI Entrez Gene Database, 3975)

Genes (5):
- FOXA2 (forkhead box A2)
- ISL1 (ISL LIM homeobox 1)
- LHX3 (LIM homeobox 3)
- OTX2 (orthodenticle homeobox 2)
- RLIM (ring finger protein, LIM domain interacting)

Link: http://www.ncbi.nlm.nih.gov/gene/3975
